Organism: Homo sapiens
Source: HumanCyc, ConsensusPathDB

Genes (3):
AKR1B1 AKR1B10 CYP2E1

Pathway: methylglyoxal degradation III
